RP11-817O13.8
Homo sapiens, miEAA, NPInter mature

microRNAs (10):
- hsa-miR-133b
- hsa-miR-223-3p
- hsa-miR-30b-3p
- hsa-miR-30d-3p
- hsa-miR-30e-3p
- hsa-miR-361-3p
- hsa-miR-370-3p
- hsa-miR-409-5p
- hsa-miR-670-5p
- hsa-miR-6893-3p
